# LINC02614

Organism: Homo sapiens
Source: Enrichr library lncHUB lncRNA Co-Expression
Set type: genes whose expression correlates most with the named gene across public RNA-seq samples
Resource: https://amp.pharm.mssm.edu/lnchub/

Genes (100):
ADAM20, ALMS1, ANKAR, ANKRD26, ANKRD36, ANKRD36B, ANKRD36C, ANKRD61, ARL13A, ASH1L, ATXN7, BDP1, BIRC6, BLTP1, BRWD1, C5orf63, C6orf163, CATSPER2, CCDC14, CCDC66, CCDC7, CDR1, DGKH, DIP2C-AS1, DNAH14,
FSIP2, GABPB2, GARIN6, GCNT7, GDAP2, GPR52, HAPSTR1, HMBOX1, INO80D, KCNRG, KMT2C, LCOR, LENEP, LRIG2, MAK, MBD5, MYSM1, N4BP2L2, NEBL, NOTCH2NLA, OCLM, OR1L6, PBOV1, PHC3, POU5F2,
PRSS48, RBM12B, RC3H1, RGPD5, RGPD6, SHPRH, SLC9C1, SLX4IP, SMG1, SPATA31G1, SPDYE1, SPDYE16, SPDYE2, SPDYE2B, SPDYE5, SPICE1, SPIN2A, TAS2R13, TAS2R19, TAS2R3, TAS2R30, TAS2R31, TAS2R4, TAS2R50, TYW5,
UBN2, USP45, VMP1, VPS13B, WDR27, ZBED6, ZBTB37, ZNF121, ZNF236, ZNF26, ZNF417, ZNF451, ZNF460, ZNF514, ZNF518A, ZNF519, ZNF571, ZNF587B, ZNF717, ZNF782, ZNF789, ZNF814, ZNF841, ZNF891, ZNF91
